# thermoception

Organism: Homo sapiens
Source: Gene Ontology annotations
Aspect: biological process
Evidence codes: IBA biological aspect of ancestor; IDA direct assay; IEA electronic annotation

The series of events required for an organism to receive a temperature stimulus, convert it to a molecular signal, and recognize and characterize the signal. Thermoception in larger animals is mainly done in the skin; mammals have at least two types of sensor, for detecting heat (temperatures above body temperature) and cold (temperatures below body temperature).

Genes annotated directly (4):
- TRPM8 (transient receptor potential cation channel subfamily M member 8): involved in, IBA
- TRPV1 (transient receptor potential cation channel subfamily V member 1): acts upstream of or within, IDA PMID:10201375
- ADRA2A (adrenoceptor alpha 2A): involved in, IEA
- TRPA1 (transient receptor potential cation channel subfamily A member 1): involved in, IBA

Further genes annotated to more specific terms (2):
- GRIK2 (glutamate ionotropic receptor kainate type subunit 2)
- GRM5 (glutamate metabotropic receptor 5)

Identifier: GO:0050955
Synonyms: thermoreception
Parent terms: is a sensory perception of temperature stimulus
Child terms with annotated genes: detection of temperature stimulus involved in thermoception (1); sensory perception of cold stimulus (1); sensory perception of hot stimulus (1)
